Organism: Homo sapiens
Source: miEAA, GO Annotations indirect mature

microRNAs (21):
- hsa-miR-93-5p
- hsa-miR-20a-5p
- hsa-miR-519c-3p
- hsa-miR-7852-3p
- hsa-miR-106a-5p
- hsa-miR-526b-3p
- hsa-miR-519b-3p
- hsa-miR-17-5p
- hsa-miR-519a-3p
- hsa-miR-3609
- hsa-miR-1264
- hsa-miR-4796-3p
- hsa-miR-3668
- hsa-miR-335-5p
- hsa-miR-106b-5p
- hsa-miR-548ah-5p
- hsa-miR-3924
- hsa-miR-92a-3p
- hsa-miR-519d-3p
- hsa-miR-20b-5p
- hsa-miR-4325

microRNA set: outer membrane (GO:0019867)
